L-glutamate import
Homo sapiens, Gene Ontology annotations

The directed movement of L-glutamate, the L-enantiomer of the anion of 2-aminopentanedioic acid, into a cell or organelle.

Identifier: GO:0051938
Synonyms: L-glutamate uptake
Parent terms: is a dicarboxylic acid transport; is a acidic amino acid transport; is a L-amino acid transport
Child terms with annotated genes: L-glutamate transmembrane transport (24)
Aspect: biological process
Evidence codes: IDA direct assay; IEA electronic annotation; IMP mutant phenotype; ISS sequence or structural similarity

Genes annotated directly (5):
- SLC17A6 (solute carrier family 17 member 6): involved in, IMP PMID:11698620
- SLC1A3 (solute carrier family 1 member 3): involved in, IDA PMID:7521911
- SLC1A1 (solute carrier family 1 member 1): involved in, IDA PMID:7521911
- VPS54 (VPS54 subunit of GARP complex): involved in, IEA
- SLC17A8 (solute carrier family 17 member 8): involved in, ISS; IEA

Further genes annotated to more specific terms (20):
SLC7A13 SLC1A5 NTSR1 SLC17A7 SLC7A11 SLC25A13 SLC3A1 SLC1A7 TTYH1 SLC25A22 SLC1A2 TTYH3 TTYH2 SLC25A18 ARL6IP5 PRAF2 SLC1A4 SLC1A6 SLC25A12 SLC38A6
